KASUMI1
Homo sapiens, Harmonizome dataset CCLE Cell Line Gene Expression Profiles

Human acute myelocytic leukemia cell line; derived from the peripheral blood of a 7-year-old japanese boy with acute myelocytic leukemia in relapse after bone marrow transplantation. (BRENDA Tissue and Enzyme Source Ontology, BTO_0004136)

Set type: cell line
Association: gene-cell line associations by differential expression of gene across cell lines
Measurement: gene expression by microarray

High expression (660):
TRH, IFNA6, LOC285768, DNAJA2, CCDC7, TPTE2P6, VSIG4, TNXB, LOC100507419, TCAM1P, RUNX1T1, CCL27, BEND4, LOC100506999, NAP1L1, ZNF485, RPL31, P2RY13, LOC100506558, TEX35, GPR37L1, TAOK3, LOC100507630, C1QTNF4, C14orf180,
GGTA1P, CCAR1, TPPP2, GARIN6, TEX13A, SEMG2, TTLL2, MYORG, PHF7, TRIM65, PARP8, FSHB, KRABD5, SNORA74A, TEKT1, MBLAC2, PCF11, LOC284600, PRDM9, FRA10AC1, IRAK3, SPAG8, PIK3R1, METTL8, WDR11,
RPL5, TIAL1, ZNF37A, KIT, C3orf62, LOC100507654, ARID4A, WIPF3, LOC100288123, IGHV2-5, SLC25A47, DANCR, IQCF1, TET1, ZNF267, GOT1L1, CLEC5A, TPT1, DCUN1D4, PPIP5K2, RPL27A, CCDC27, TRAV20, NXF5, MPO,
SRP72, LOC100506679, AKAP4, CIMIP6, IL17F, ZDHHC11, IREB2, SCT, SMCR5, ZNF662, PPAT, TKTL2, RBMY3AP, HOXD12, GHRL, EIF4E, RPS3, TESMIN, MLLT10, CCNJ, RPL36, CELF2, ZNF683, TP53TG5, ZBTB20-AS1,
MYBPC3, RANBP2, ZNF555, C1QC, ZNF80, TAF3, NCOA4, TRIM40, C6orf118, FAM238C, SDCCAG8, GNPTAB, ANKRD60, LINC00314, EEF1A1, WDR37, QTGAL, CACNG7, AASDH, UCN3, USF3, POLR2B, RPS24, FAM13B, CCDC38,
LINC00342, HYMAI, ZNF124, SRD5A3, ZNF721, TMIGD2, TENT5A, SREK1IP1, FOXP1-IT1, EEF1AKMT2, UPF2, TAC4, IPMK, APC2, RIOK2, CLEC4D, SERPINB1, KIF20B, LOC727944, GREP1, NRAP, VPS13C, FAM204A, MATN1, LOC100505555,
OR2F1, IGLON5, SLC26A1, ARL9, LOC284798, LOC100506319, RBM12, ONECUT3, NLRP8, EXD3, TMEM106A, MAML3, CYP46A1, ZNF182, ZBTB34, SYNGR1, SYCP3, ENPP7, CACNA1S, ZMYM6, MBTD1, CCNY, F13B, CLEC11A, BASP1-AS1,
PTEN, FAM228A, STYX, SBNO1, RBBP4, UBE2Q2, DAOA, KY, SEMA3G, TM6SF2, AVPR2, SLC22A16, MCM10, ZNF33A, PRPF39, ADAMTS9-AS2, SMCO1, CFAP73, PDHA2, TM7SF3, IFNA1, PCDH11X, GPHA2, IGSF11-AS1, USP46,
DLGAP3, LOC100506014, MYADML2, SHANK1, LYST, PPP3CB, CD5L, GAB4, LINC02907, CACNB1, LRTM2, PRTN3, LOC100506790, WWTR1-AS1, ZNF37BP, RAX2, MIR646HG, RPL13, LOC100505501, DDX50, VWA3A, DNM1P46, LINC00290, ELANE, SPATA31F2P,
LILRP2, MRPS25, UROS, ZSCAN2, BMP2K, MYH1, PCDHGB6, SUV39H2, SNORA25, SLFNL1, IPCEF1, RPL23, RELL1, SLC38A12, CFD, KLHL10, SPHAR, ZNF184, APOL5, TGIF2, CHAT, CLECL1, HSD17B11, BCLAF1, KCNJ5-AS1,
DENND10P1, LOC729296, FOXK1, AIRE, HJV, RP2, BIRC6, CYSLTR1, LOC400548, C11orf16, TMA16, ART1, CHCT1, NMUR1, RABGGTB, SLC16A8, LINC00515, ADAD2, LILRA4, DRC5, PRPF38B, HSPB9, ADRA2B, ZMAT1, XAGE3,
RNASE2CP, CCSAP, CFAP107, ZBTB44, DRC8, RPS16, GLP1R, LYRM7, ABHD16B, PRB3, ABRAXAS1, PGK2, VPS36, CD34, TRAV8-3, PTCD3, CNOT6, TMC1, MYOZ3, C3AR1, ZFP14, SCARNA17, SIRPB2, CDX4, TAS2R4,
LYVE1, LKAAEAR1, LARP4B, TSPEAR-AS2, PM20D2, CHRNA10, SOFU1, AQP7, GPR78, BRWD3, RBM25, TMEM165, POU3F4, PLAC8L1, PLG, OCLM, MSS51, CEBPE, OR2L2, DCST2, MORC3, C2orf69, NLRC4, FRAT1, MKRN7P,
TLR2, GARIN4, CCDC66, IZUMO2, KLK2, USP45, REV1, TNFSF13B, CUTC, C7orf33, CSF3R, RAB6B, MAP3K19, POLG2, DIAPH2, AMER1, KCNJ14, DYNLT5, RPS20, NOA1, ANP32A-IT1, NETO2, DHRS7C, ADAT2, GIT2,
PPP1R3F, PPP6R1, HACE1, PSMA5, SESN3, BDP1, FGFBP3, TRIM24, PKD2L2, LOC100507403, AIMP1, NAA15, PSMA3-AS1, DEFB119, PRPF40A, CMA1, MANBA, RPS11, SLC46A2, APCS, CLK4, ANKUB1, P2RY14, DNAJB14, TSSK4,
GFI1, BCORL1, SPAM1, CYP4F8, XYLB, TMEM272, HNRNPA1, TBXA2R, DSPP, ABRAXAS2, GALNT1, OR4D1, PAK6-AS1, SCGB1D1, SORL1, FATE1, SACM1L, ESCO1, FAM170B, SLITRK2, CNTRL, PPP1R27, M1AP, VSX1, CFAP97,
FGFR1OP2, SLC4A5, WDR43, MGC27345, KCNQ5, LOC100287576, DPY19L3, MAGI1-IT1, ACP4, EIF3L, DYDC1, POM121L9P, SPPL2C, AZU1, HEATR3, TUBA8, GRIK5, LOC388882, DEFB127, DRICH1, DNAJB7, LUC7L3, VPS13A, PA2G4, RPL13AP17,
TCERG1, SVOPL, CARMIL3, ZNF407, ZNF516, SELENOF, SHISAL2A, LCORL, MIS18BP1, TEX12, VRTN, TRPM7, C20orf181, TRAV9-2, INKA1, SLC52A1, MFSD1, PROX2, KLK3, FLJ32790, ZNF850, CASP16P, COMMD8, RNASE2, CTSG,
NRXN2, LCN8, MTREX, TSNAXIP1, SMNDC1, AHCTF1, C10orf53, PDCD7, RPIA, ANKRD19P, JMJD1C, CHSY1, LINC00299, HGC6.3, KRT79, RCBTB1, SLC5A10, GALNT9, CERS1, PDSS1, LINC01599, ADH4, ADAM32, B3GALNT2, FNIP1,
ADNP2, CHD1, SCGB3A1, FETUB, BAHCC1, NOXRED1, IQCC, LOC100133461, FUT5, TNP1, RNF175, QRICH2, EPS15, HPS1, LOC145694, IRX3, SNHG3, LOC100507250, RBMX, LOC100506882, LINC02716, PRB1, SHOC2, CLEC4E, FAM170A,
KCNJ9, IL2, CSRP3, JRK, CCDC185, KCNQ1DN, TTLL10, SIGLEC5, BTAF1, RNF138, TAS2R5, TSPOAP1, CD8A, SLC22A6, PRR14L, CACNG2, LRMDA, VWCE, ARMH1, C1QTNF12, TRBV24-1, TRIM13, SFMBT2, C16orf82, TSSK1B,
WDR64, PATE1, TMEM170B, GREB1, C6orf163, STYXL2, NANOS2, TECTA, ADIG, GPRASP1, EFCC1, MYH7B, FLJ35816, SH3BGRL, NRIP2, HCRTR2, RIPPLY1, GTPBP4, SLC25A53, LOC100505978, ZCCHC10, BCL11A, EXOC1, HELZ, FNDC9,
RNASE3, ZNF280D, RSBN1L, INTS6L, PAICS, TBL1XR1, NFAM1, PTPRE, FOXP3, IRGM, RGS10, NOL8, LRRC8C, EDRF1, SNORD8, MED28, DCP2, LOC100507140, CEP135, SPATC1, LINC00421, PRAM1, TRIML1, LOC100631378, TTF2,
PRKACG, TPM3, ETV6, CDH26, HMGN5, FRAT2, TXNDC2, SOX14, MYL3, EIF2S3, CPSF1, IGSF10, RAPGEF6, ATAD1, MNDA, TRPM6, LBR, IL36B, HK2, NACA, PPRC1, BRD7P3, SLC15A2, GPR85, CHD9,
IRF2BP2, CCL21, TBKBP1, CCDC125, ERVFRD-1, CFAP210, GAPT, TRAV8-1, MTPAP, SLC25A48, FOXN3, SPATA31E1, MTF2, RP1L1, MIB1, DNAJC21, RPA4, ZEB2, FAM216A, FAM53C, TMEM94, CNBP, PGM2, ABHD18, BORCS7,
CAMKK2, LOC100294362, CUL2, GIPC3, ASIC1, STK26, SMCHD1, EIF5B, CDKN2AIP, PCYOX1L, KRT24, ZNF763, IGHV1-2, MATK, LOC100505685, CNOT2, CLVS1, IMPDH2, PNN, TNNI1, MAN2A2, RUNX1-IT1, ZNF518A, LYL1, LOC100506071,
KCNC3, APOC3, SPRN, TSGA13, TRBV25-1, LOC340107, MORN3, LRRC72, BPIFA2, ZNF148

Low expression (393):
ALG14, GTF3C1, TSG101, SEPTIN2, PMM2, MRPL28, THAP10, ORMDL2, CLN3, UBC, NIBAN2, NIT1, PCCA, MRPL41, MYO1C, MTA3, MANBAL, CYP4F2, KCTD5, PANX1, ARF6, MIPEP, COPS8, MRPL53, RMDN3,
FLOT1, PEX19, GLB1L, SLC50A1, XPO6, H1-2, COPZ1, PITPNA, PFKM, LINC01465, CARHSP1, DNAJB2, TFE3, BBS9, LRTOMT, PPDPF, SPNS1, LOC100505918, STK16, LCNL1, MPG, B3GNT1, MINAR1, SLC25A11, LINC02880,
SMUG1, RMND5B, ZGPAT, CD2BP2, RNF40, TNRC6A, PTS, JPT2, PI4K2A, YBEY, LOC647323, GNB5, TEAD3, SCYL1, CD14, YKT6, SNAPC3, PPME1, TTPAL, RWDD2A, FLOT2, REG3G, LYPLA2, BCKDK, TUBB2A,
ZNF747, MBTPS2, ATP6V0C, SMARCAL1, PGM3, LOC100507443, INO80E, TMEM205, AAMP, APBB3, CAMSAP2, SLC44A1, LANCL1, DERL2, AP1S1, NFKBIL1, KLHL25, TMEM151A, DRAP1, CST4, CD276, GPS2, SLC38A6, PPP1R7, SIPA1L1,
GMPPA, WDR5B, C1GALT1C1, PRKACA, ACKR1, HAPSTR1, CDIPT, DNPEP, LOC100505710, ALDOA, ATG101, MAD2L1BP, OTOR, SPAG1, SH3GLB2, HCFC1R1, BET1, HERPUD1, EMC6, LAMC1, CYP11B2, FSTL5, ANKFY1, RNF167, C9orf152,
EMC7, CREB3, CHMP4B, SLC3A2, CBR1, SYAP1, TRIM62, SEL1L3, UTS2R, POMP, STK36, DBNL, YWHAZ, EMC4, MAFF, AHI1, RHOBTB2, PDZRN4, IFT56, LOC728613, MISP, MEAK7, GLCE, SLC1A6, RTBDN,
LEMD2, C11orf24, PIAS3, RRAGA, CRK, NDUFAF1, LINC00467, DYNLRB1, LCMT2, METTL22, PDZD11, TRAPPC3, BBS4, ATP6V1B1, RHCE, MAPRE1, MPP3, MRPL49, PKM, HAGH, LCMT1, PRRG2, PSMD1, UBE2I, KLHL27,
FASTKD2, DLX3, CHRNB1, CHLSN, PLEKHH3, PARN, CARTPT, UNC50, DPYSL2, RAB1B, TPM1, KIF3B, CCND3, MRPS18A, NOP10, RHBDD2, IFT22, PEA15, PHKG2, VPS52, ANKRD29, AGFG1, RABEP2, KIF13A, H2BC5,
STAT4, DOCK1, ADAM15, ADGRF5, SARS1, MPP2, ESX1, STOML1, SNAPC2, CCNYL1, TBL3, DSTNP2, ZNF765, PI16, RMDN2, CDC14B, IFT43, BCS1L, CDKN2D, ARHGEF11, TJP1, MAGEC2, ACTB, JAKMIP2, ROCK2,
DCTN5, C2, HLA-DMB, TTC23, NSUN3, IQCK, STYXL1, MIEN1, NRBP1, PYCR1, WDR83OS, NSMCE1, TAGLN3, PTPN12, OGG1, LOC286059, ZNF239, TSC2, PEX12, FXR2, CDK15, ZNF615, BEX5, CTNNBL1, SGPP1,
SLC39A1, EFCAB11, C5orf34, NTAN1, DNAJB1, PALMD, GCM1, MAP2K4, MRGPRX3, DACT3, LGMN, VPS25, DPH6, MED9, LINC00494, SZRD1, PCDHB15, GNB2, NECAP1, POTEKP, EIF5A, ZBTB38, EARS2, ELFN2, HSD3B1,
MED31, PTPN9, NPRL3, LOC100499194, SMYD5, PTRH1, B3GALT2, STX1A, KCNIP3, LOC440704, CHRNA3, RAD23A, HEY2, EN2, LYRM1, TMEM9, CDK16, PCDHB6, UMOD, TM9SF1, KLF10, WDR45, AKT1S1, NFS1, KRT10-AS1,
STUB1, HIVEP1, SLC35F6, TMEM107, SHC1, PPP1R13B, CCDC146, RBBP9, TP53BP1, STXBP1, VPS29, THAP7-AS1, RNF25, MRPL37, RHOT2, MRPS34, TAF6, NAA60, MFN1, PBX3, RALGAPB, PAQR5, FKRP, GPKOW, COQ7,
FNDC5, ANKRD7, LMX1A, PNPLA2, PEMT, SH2B1, MVB12A, SWI5, MPZL1, COPA, S100A6, ANKS3, CEACAM8, MED11, CAPN10, AKT1, C19orf53, BCDIN3D, LARGE1, TRIM26, TYRO3, CDC42BPA, NDUFB7, G6PD, MFF,
ERVV-1, GIPC1, CYB5R1, GFPT1, MXRA8, MFAP1, OR11A1, ACTN4, SPRY4, TGFB3, SLC22A23, SYPL2, DPM2, PATL1, NIPA2, PIK3R2, VAV2, UQCC4, ROMO1, RYR3, EHD3, BRMS1, CES4A, PPP1R15A, SEC22B,
TNS3, PRKD2, CLCN3, NDUFB10, ZNF687, HJURP, EDARADD, WFDC6, DNASE1L1, H2BC9, ANTKMT, DNAJC30, DRG2, POFUT2, ZNF223, SLC25A39, HSPBP1, SENP8
